Curated Gene Ontology annotations of one organism
Evidence codes: IDA direct assay

host cell nucleus (cellular component, GO:0042025)
- E6 (Protein E6): part of, IDA PMID:22013048

Organism: Human papillomavirus type 68a
